# notch signaling involved in heart development

Organism: Homo sapiens
Source: Harmonizome dataset GO Biological Process Annotations 2015
Set type: biological process

The series of molecular signals initiated by binding of an extracellular ligand to a Notch receptor on the surface of the target cell and contributing to the progression of the heart over time. (Gene Ontology, GO_0061314)

Genes (9):
- DLL4 (delta like canonical Notch ligand 4)
- GALNT11 (polypeptide N-acetylgalactosaminyltransferase 11)
- HEY1 (hes related family bHLH transcription factor with YRPW motif 1)
- HEY2 (hes related family bHLH transcription factor with YRPW motif 2)
- JAG1 (jagged canonical Notch ligand 1)
- NOTCH1 (notch receptor 1)
- NOTCH2 (notch receptor 2)
- RBPJ (recombination signal binding protein for immunoglobulin kappa J region)
- SNAI1 (snail family transcriptional repressor 1)

Link: http://amigo.geneontology.org/amigo/term/GO:0061314
